# lung benign neoplasm

Organism: Xenopus laevis
Source: Alliance of Genome Resources disease annotations
Evidence codes: IEA electronic annotation

Associated genes (2):
- krasl.L (KRAS proto-oncogene, GTPase like L homeolog): implicated via orthology, IEA based on KRAS (Hsa)
- krasl.S (KRAS proto-oncogene, GTPase like S homeolog): implicated via orthology, IEA based on KRAS (Hsa)

Further genes annotated to more specific terms (1):
- anapc2.L (anaphase promoting complex subunit 2 L homeolog)

Identifier: DOID:3683
Synonyms: tumor of the lung
Parent terms: is a respiratory system benign neoplasm; is a Lung Neoplasms
Child terms with annotated genes: lung adenoma (1)
